# neurotransmitter transporter activity

Organism: Mus musculus
Source: miEAA, miRPathDB GO Molecular function mature

microRNAs (13):
mmu-miR-105 mmu-miR-1983 mmu-miR-1b-3p mmu-miR-291a-3p mmu-miR-294-3p mmu-miR-295-3p mmu-miR-302a-3p mmu-miR-302b-3p mmu-miR-302d-3p mmu-miR-3097-5p mmu-miR-3470b mmu-miR-412-3p mmu-miR-471-3p
